Set: frond
Species: Homo sapiens
Database: Harmonizome dataset TISSUES Text-mining Tissue Protein Expression Evidence Scores
Description: A large leaf (especially of a palm or fern) usually with many divisions. (BRENDA Tissue and Enzyme Source Ontology, BTO_0000483)
Set type: tissue
Association: protein-tissue associations from automated text-mining of biomedical literature
Measurement: association by text-mining

Genes (65):
- PTH1R (parathyroid hormone 1 receptor)
- THAP3 (THAP domain containing 3)
- CAT (catalase)
- PCK2 (phosphoenolpyruvate carboxykinase 2, mitochondrial)
- PCK1 (phosphoenolpyruvate carboxykinase 1)
- SLURP1 (secreted LY6/PLAUR domain containing 1)
- TP53INP1 (tumor protein p53 inducible nuclear protein 1)
- MIB2 (MIB E3 ubiquitin protein ligase 2)
- SPRR1A (small proline rich protein 1A)
- MANBA (mannosidase beta)
- SOD2 (superoxide dismutase 2)
- PYCR1 (pyrroline-5-carboxylate reductase 1)
- ALDH18A1 (aldehyde dehydrogenase 18 family member A1)
- EIF6 (eukaryotic translation initiation factor 6)
- PPP1R17 (protein phosphatase 1 regulatory subunit 17)
- PRCC (proline rich mitotic checkpoint control factor)
- GSR (glutathione-disulfide reductase)
- DHPS (deoxyhypusine synthase)
- WRNIP1 (WRN helicase interacting protein 1)
- COPS2 (COP9 signalosome subunit 2)
- KRT19 (keratin 19)
- SEMA7A (semaphorin 7A (JohnMiltonHagen blood group))
- TRO (trophinin)
- TADA3 (transcriptional adaptor 3)
- SLC25A3 (solute carrier family 25 member 3)
- CDK11A (cyclin dependent kinase 11A)
- GLRX (glutaredoxin)
- PCCA (propionyl-CoA carboxylase subunit alpha)
- PPAN (peter pan homolog)
- IFITM2 (interferon induced transmembrane protein 2)
- GLUL (glutamate-ammonia ligase)
- KRT7 (keratin 7)
- DAXX (death domain associated protein)
- UGP2 (UDP-glucose pyrophosphorylase 2)
- DAND5 (DAN domain BMP antagonist family member 5)
- PPARGC1B (PPARG coactivator 1 beta)
- RUNX1T1 (RUNX1 partner transcriptional co-repressor 1)
- MMD (monocyte to macrophage differentiation associated)
- CD34 (CD34 molecule)
- KRT5 (keratin 5)
- SMAD4 (SMAD family member 4)
- EFNA5 (ephrin A5)
- MGAM (maltase-glucoamylase)
- LGALS3 (galectin 3)
- GPX5 (glutathione peroxidase 5)
- GPX4 (glutathione peroxidase 4)
- EN1 (engrailed homeobox 1)
- GPX1 (glutathione peroxidase 1)
- AMACR (alpha-methylacyl-CoA racemase)
- CDIPT (CDP-diacylglycerol--inositol 3-phosphatidyltransferase)
- SCN2A (sodium voltage-gated channel alpha subunit 2)
- TPI1 (triosephosphate isomerase 1)
- CLEC3A (C-type lectin domain family 3 member A)
- SMARCA2 (SWI/SNF related BAF chromatin remodeling complex subunit ATPase 2)
- MC1R (melanocortin 1 receptor)
- RXRA (retinoid X receptor alpha)
- CLEC2B (C-type lectin domain family 2 member B)
- CLEC10A (C-type lectin domain containing 10A)
- IDH1 (isocitrate dehydrogenase (NADP(+)) 1)
- FBN1 (fibrillin 1)
- PGK1 (phosphoglycerate kinase 1)
- SCD (stearoyl-CoA desaturase)
- SDC2 (syndecan 2)
- F12 (coagulation factor XII)
- CA1 (carbonic anhydrase 1)
